# Neonatal glycine encephalopathy ORPHA:289857

Organism: Homo sapiens
Source: Enrichr library Orphanet Augmented 2021
Set type: genes associated with a disease
Resource: http://www.orphadata.org/

Genes (103):
- AADAT (aminoadipate aminotransferase)
- AASS (aminoadipate-semialdehyde synthase)
- ADCY1 (adenylate cyclase 1)
- ADGRA3 (adhesion G protein-coupled receptor A3)
- ADGRL2 (adhesion G protein-coupled receptor L2)
- ADH5 (alcohol dehydrogenase 5 (class III), chi polypeptide)
- AHSG (alpha 2-HS glycoprotein)
- AIF1L (allograft inflammatory factor 1 like)
- ALDH7A1 (aldehyde dehydrogenase 7 family member A1)
- AMBP (alpha-1-microglobulin/bikunin precursor)
- AMT (aminomethyltransferase)
- ATPAF1 (ATP synthase mitochondrial F1 complex assembly factor 1)
- B4GAT1 (beta-1,4-glucuronyltransferase 1)
- BPHL (biphenyl hydrolase like)
- C2orf72 (chromosome 2 open reading frame 72)
- CBS (cystathionine beta-synthase)
- CCNB1IP1 (cyclin B1 interacting protein 1)
- CDH2 (cadherin 2)
- CDO1 (cysteine dioxygenase type 1)
- CECR2 (CECR2 histone acetyl-lysine reader)
- CENPV (centromere protein V)
- CGNL1 (cingulin like 1)
- CHRNA4 (cholinergic receptor nicotinic alpha 4 subunit)
- CLDN6 (claudin 6)
- COL26A1 (collagen type XXVI alpha 1 chain)
- COL2A1 (collagen type II alpha 1 chain)
- CPN1 (carboxypeptidase N subunit 1)
- CPS1 (carbamoyl-phosphate synthase 1)
- CXADR (CXADR cell adhesion molecule)
- DNMT3B (DNA methyltransferase 3 beta)
- ELOVL2 (ELOVL fatty acid elongase 2)
- EPB41L5 (erythrocyte membrane protein band 4.1 like 5)
- F11 (coagulation factor XI)
- F2 (coagulation factor II, thrombin)
- FBN3 (fibrillin 3)
- FGFR4 (fibroblast growth factor receptor 4)
- FIGN (fidgetin, microtubule severing factor)
- FTCD (formimidoyltransferase cyclodeaminase)
- GAL3ST3 (galactose-3-O-sulfotransferase 3)
- GCSH (glycine cleavage system protein H)
- GLDC (glycine decarboxylase)
- GOT1 (glutamic-oxaloacetic transaminase 1)
- GOT2 (glutamic-oxaloacetic transaminase 2)
- GPC3 (glypican 3)
- GPT2 (glutamic--pyruvic transaminase 2)
- GRB14 (growth factor receptor bound protein 14)
- GYG2 (glycogenin 2)
- IGDCC3 (immunoglobulin superfamily DCC subclass member 3)
- IGSF1 (immunoglobulin superfamily member 1)
- KLHL23 (kelch like family member 23)
- LINGO1 (leucine rich repeat and Ig domain containing 1)
- LRP6 (LDL receptor related protein 6)
- MAGI1 (membrane associated guanylate kinase, WW and PDZ domain containing 1)
- MAPK4 (mitogen-activated protein kinase 4)
- MAT1A (methionine adenosyltransferase 1A)
- MEX3A (mex-3 RNA binding family member A)
- MMP15 (matrix metallopeptidase 15)
- MTA3 (metastasis associated 1 family member 3)
- MTTP (microsomal triglyceride transfer protein)
- MYH10 (myosin heavy chain 10)
- NINL (ninein like)
- NIPSNAP1 (nipsnap homolog 1)
- OGDHL (oxoglutarate dehydrogenase L)
- PAH (phenylalanine hydroxylase)
- PALM3 (paralemmin 3)
- PANK1 (pantothenate kinase 1)
- PAQR9 (progestin and adipoQ receptor family member 9)
- PCCB (propionyl-CoA carboxylase subunit beta)
- PEBP1 (phosphatidylethanolamine binding protein 1)
- PEG10 (paternally expressed 10)
- PHF21B (PHD finger protein 21B)
- PHGDH (phosphoglycerate dehydrogenase)
- PHYHIPL (phytanoyl-CoA 2-hydroxylase interacting protein like)
- PLPPR1 (phospholipid phosphatase related 1)
- PLXNB1 (plexin B1)
- PRTG (protogenin)
- PTPRD (protein tyrosine phosphatase receptor type D)
- RCOR2 (REST corepressor 2)
- RIDA (reactive intermediate imine deaminase A)
- RNF2P1 (ring finger protein 2 pseudogene 1)
- RTKN (rhotekin)
- SALL1 (spalt like transcription factor 1)
- SALL2 (spalt like transcription factor 2)
- SEMA4G (semaphorin 4G)
- SEMA5B (semaphorin 5B)
- SEMA6A (semaphorin 6A)
- SEPHS1 (selenophosphate synthetase 1)
- SERPINA5 (serpin family A member 5)
- SLC22A7 (solute carrier family 22 member 7)
- SLC25A4 (solute carrier family 25 member 4)
- SLC38A3 (solute carrier family 38 member 3)
- SMO (smoothened, frizzled class receptor)
- THPO (thrombopoietin)
- TM6SF2 (transmembrane 6 superfamily member 2)
- TMEM97 (transmembrane protein 97)
- TOX3 (TOX high mobility group box family member 3)
- TRIM71 (tripartite motif containing 71)
- TRO (trophinin)
- TTR (transthyretin)
- TUBB2B (tubulin beta 2B class IIb)
- WNK3 (WNK lysine deficient protein kinase 3)
- ZNF423 (zinc finger protein 423)
- ZNRF3 (zinc and ring finger 3)
